CLORGILINE
Homo sapiens, DGIdb

Targets (5):
- MAOA (monoamine oxidase A): inhibitor; DTC, GuideToPharmacology, TTD
- CYP2D6 (cytochrome P450 family 2 subfamily D member 6 (gene/pseudogene)): DTC
- CYP1A2 (cytochrome P450 family 1 subfamily A member 2): DTC
- TSHR (thyroid stimulating hormone receptor): DTC
- CYP2C19 (cytochrome P450 family 2 subfamily C member 19): DTC
